microRNA set: NONMMUG000175
Species: Mus musculus
Database: miEAA, NPInter precursor

microRNAs (1):
- mmu-mir-150
